Gene set: proximal fluid (coronary sinus)
Species: Homo sapiens
Database: Enrichr library Tissue Protein Expression from ProteomicsDB
Set type: proteins with high abundance in a cell line or tissue by mass spectrometry
Resource: https://www.proteomicsdb.org/

Genes (301):
ACBD4, ACOD1, ADAM2, ADAMTS18, ADAMTS8, ADCY3, ADCY8, ADGRG4, ADGRL4, ADM, ADRA1D, AFF4, AHDC1, ALMS1, ANKRD13B, ANKRD49, ARHGAP23, ARMCX5, ASXL2, ATG9B, ATP9B, AURKC, B3GALT5, B4GALNT1, BAIAP2L2,
BCORL1, BDP1, BLTP1, BLTP3B, BMPER, C12orf60, C2orf15, C3orf49, C4orf46, CACFD1, CALHM1, CALML6, CASP8AP2, CCDC13, CCDC85B, CCND1, CCNT2, CCP110, CCPG1, CD200R1, CD28, CDK5R1, CEBPE, CENPH, CENPI,
CEP152, CEP44, CEP55, CEP85L, CFAP184, CHAF1A, CHAF1B, CHFR, CKAP2, CLEC2A, CLSPN, CNGB1, COL13A1, COL4A4, CRB1, CSF2RA, CSGALNACT1, CUX2, DCDC1, DCLRE1A, DEFB114, DENND2C, DENND4A, DNAI4, DNAJC28,
DOT1L, DPPA2, DRC2, DRP2, DUXA, DYRK3, EDARADD, EFNB3, ELAPOR2, ELOA2, EN1, EPB41L4A, EPHA8, ESPL1, EXD3, FAM217A, FAM47B, FAM76B, FBXL6, FBXO28, FBXO34, FCAMR, FCRL5, FGF8, FGFR4,
FHOD3, FKBPL, FOXP3, FSD1, FST, GABBR2, GDF2, GDF5, GRIN2C, GZMM, HAUS6, HEPACAM, HERC5, HIVEP1, ICA1L, IFT46, IGDCC4, IL9, ITPRID1, JMJD1C, KCNA3, KCNC4, KCNIP1, KCNQ4, KIF7,
KLHDC7A, KLHL7, L3MBTL1, LAMP3, LCA5L, LCT, LDOC1, LEP, LILRA4, LINC00473, LONRF3, LRIG1, LRP11, LRRC72, LRRTM2, MACO1, MAEL, MAML2, MAMLD1, MEGF10, MIS18BP1, MMP15, MNMIP1, MPHOSPH9, MSH4,
MYH7B, MYL7, MYO3A, NDE1, NEK10, NFRKB, NLRP4, NOTCH1, NOTCH3, NOTCH4, NPW, NR1D2, NTMT2, NTN1, NTRK2, OLFM3, OR51A7, OR51B4, PAGE1, PAMR1, PCDH18, PCDH9, PHACTR3, PHF12, PHF21A,
PIGA, PIGC, PIWIL3, PKIA, PLA2G1B, PLA2G3, PLD4, PLEKHA8P1, PLEKHG2, PNLDC1, POLI, PPP2R2C, PPP2R3A, PPP4R4, PRAMEF4, PRKCE, PRKN, PRL, PRRT4, PWWP2A, RASL11B, RBBP8, RBL2, RC3H2, REV1,
RGMA, RGS12, RGS19, RHOBTB2, RMND5A, RMP64, RNF17, RNF8, RPAP2, RUFY4, RXYLT1, S100A3, S100PBP, SALL2, SAXO5, SCARF1, SCN5A, SCUBE1, SCUBE3, SDS, SELE, SEMA4G, SENP5, SHF, SIX4,
SIX5, SLC17A7, SLC25A39, SLFN12, SLITRK6, SNTG2, SNTN, SPDEF, SPNS2, SPTY2D1, SSTR3, STOX1, STYK1, SUSD5, SYCN, TAF1C, TATDN2, TECTA, TEX28, TGDS, TGM6, TIPARP, TLL2, TMEM156, TMEM25,
TMPRSS15, TMTC4, TNFRSF1B, TNFRSF21, TNIP3, TNNT2, TRAF3IP2, TRAK1, TRIM46, TRIM55, TRIM7, TROAP, TRPV6, TTBK1, TTBK2, UBN2, UIMC1, USP30, VCF2, VEGFD, VSX2, WDR24, WDR49, WDR90, WEE2,
ZBTB42, ZC2HC1B, ZDHHC8, ZFHX3, ZFP14, ZKSCAN2, ZMAT4, ZNF229, ZNF234, ZNF275, ZNF304, ZNF33A, ZNF354A, ZNF394, ZNF469, ZNF490, ZNF502, ZNF594, ZNF599, ZNF606, ZNF608, ZNF75CP, ZNF804B, ZNF823, ZNF836,
ZSCAN5A
